Disease: nuclear type mitochondrial complex I deficiency 24
Species: Mus musculus
Database: Alliance of Genome Resources disease annotations
Description: A nuclear type mitochondrial complex I deficiency that has material basis in homozygous or compound heterozygous mutation in the NDUFB9 gene on chromosome 8q24.13.
Identifier: DOID:0112079
Synonyms: MC1DN24; NDUFB9-RELATED CONDITION
Parent terms: is a autosomal recessive disease; is a nuclear type mitochondrial complex I deficiency
Evidence codes: IEA electronic annotation

Associated genes (1):
- Ndufb9 (NADH:ubiquinone oxidoreductase subunit B9): implicated via orthology, IEA based on NDUFB9 (Hsa)
